Organism: Mus musculus (genes given as human orthologs)
Source: Harmonizome dataset ENCODE Histone Modification Site Profiles (part 1 of 4)
Set type: histone modification site profile
Association: gene-histone modification site profile associations by modification of histone near gene in cell line
Measurement: histone DNA-binding by ChIP-seq

Genes (10901):
COPB2, SERBP1, PTAR1, DSCAML1, MRTFB, PBX3, CLDN9, MRPS6, MORN4, SNORD45C, NOL7, NPRL3, RBM25, GEMIN5, CYP2U1, LLGL1, AP1G1, IRS4, SBSPON, LTK, REV1, PTAFR, EML5, COG7, GNPDA1,
CRY1, PLD3, CDC20, ARSJ, PPP2CA, KCNIP3, ABLIM2, FXN, MIR191, ERAS, ARL14EP, JMJD1C, CLEC12A, ASB13, TENT4B, PHLDB3, COPS2, ASPRV1, C1orf50, CMPK1, NUS1, H2BC15, CX3CL1, PHC2, SARNP,
CXCR4, FGR, MUC6, PCIF1, FNBP1, FAM3A, RPAIN, ATF1, JHY, IGFBP4, NOCT, EFCAB14, H3C6, NIT2, PLAGL1, IER2, COQ8B, FABP3, DLST, HS2ST1, DPM1, GRB10, L1CAM, GLA, IKBKG,
LRCH4, EFCAB12, CDR2, SLC5A5, CRTC1, SLC1A2, SCARNA2, ADPGK, KCNK2, CYB561D2, INTS5, FANCM, VCF1, PIK3R5, EPG5, PLEKHG3, CCDC149, ADGRD1, KDM5A, CAMK2G, H1-4, GPR37, EMX2, LRP1, AKR7A2,
GNL3, NR1D1, FCF1, PRPF38A, GDF15, CDKAL1, NSMCE4A, SPEF2, SLC7A1, CLCNKB, LASP1, AHI1, IGF2BP2, ARL5A, PTPRC, DNAAF4, FBXO27, CRADD, RNF166, AHSA2P, NAA35, MIR145, FMO5, CTCF, BYSL,
RAB32, LY6G6C, PSME3IP1, KCMF1, CCDC102A, LIMA1, PPP1R1A, SLC35A2, POFUT1, CRK, MPI, NCOR2, PRPSAP1, CARS1, NSG2, PDHA2, GPR132, IQCB1, LPIN1, SMC2, GNPTAB, FGD2, LMOD3, SNX21, FAM76B,
ETS1, RAD51D, PYROXD2, IRGM, AURKAIP1, PRIM2, IMMP2L, FBLL1, PRIMPOL, BCAS3, NAT10, MEGF10, DAG1, CCDC74A, C2orf68, ANO3, FLYWCH2, PEPD, SMUG1, GOSR1, ARHGEF6, DHRS7, DTX1, NPTXR, GCDH,
ALPK1, CREBBP, GPR137, LSM2, KIF14, SLC35E3, MR1, EPS15L1, CHGA, ERFE, PODXL2, MORC3, PTPRR, CPSF7, SEC16A, PPP6R3, KLHL36, BIVM, ADHFE1, MIR574, BFSP1, H2AC14, ROR1, CEBPZ, PRC1,
SCYL3, SEC31B, NIP7, DNAJC1, COX7B, MTMR4, PRELID1, CTU1, OR10C1, CXCL14, KDM7A, MEF2B, GPR179, DTNB, PCSK1, DCLRE1A, C1QTNF4, CCDC18, CNNM2, MLEC, PLEC, SFT2D3, CPT1A, NLGN1, BIRC5,
MTREX, ESYT1, PSMB3, SLC17A9, BABAM2, PTGDR2, CDKN3, CBX2, OPTC, EXOSC10, NKX3-2, PRR14L, CHD6, DSEL, PARVB, HAUS1, PAN2, BAIAP2L2, FIBP, RASSF5, PHTF1, CD96, NFATC1, SHROOM4, RFX6,
PLEKHF1, PCDHB7, PRKN, RNF126, SEC24C, CSNK1D, KCNK3, CIT, CATSPERD, MX2, DIMT1, FAM78B, ISCA2, ERBB3, RBM6, JAG1, ARTN, SEC22B, FOXH1, MIR337, ATN1, MAGI3, FAM162A, FDPS, HERPUD1,
PSMB8, CYGB, CFAP52, HIRIP3, SF3A1, NPTX2, FMNL3, BATF3, GRID2, B2M, LRP10, PSEN1, CHCHD6, RRP7A, EVC2, FMR1, IFT25, AVPR1A, EVA1A, MORN5, MTX3, CRYZ, KIF19, RIC8A, PLAUR,
CD99L2, METAP1D, CBL, NCALD, GYPA, GOLGA5, RHBDF1, GGNBP1, SAMD1, GORASP1, HSPA1B, SIGLEC5, L3MBTL3, SLC18A3, PPM1M, NUMBL, SON, LENEP, PACS1, PEAK1, LHX8, H1-10, NUAK2, SHF, HSBP1,
MAP2K1, C6orf120, EBF2, RAB7B, ERP44, RETSAT, CFAP57, MAST3, PHOSPHO2, AMFR, RDH11, SLPI, CEP70, PRSS41, AP4B1, FBXL18, NIPSNAP1, LHX2, KCNH5, DMTF1, GRID2IP, PCSK5, SEC63, DFFB, RNF141,
ATP8B3, CD300C, FST, CSTF2, ARF5, CAND1, GRAMD1C, H2AC1, C6orf62, GSAP, LYN, SCNN1B, MOV10, PUS3, RYBP, H4C14, KIAA1549, CNIH1, DGKB, RAB3C, FANCE, RNF122, FAM174B, FMN2, GLIS2,
ACTN1, KCNJ8, CDC42EP1, HAUS3, CDCP1, PAPOLG, HMBS, NUDT12, CLMB, SERTAD3, P2RX3, CCN3, EEF1A2, FZD5, DNAJB1, RCAN1, CCZ1, ASF1A, ACSF2, D2HGDH, AKAP7, SORBS1, CDH10, PKIG, DOC2A,
CRYBG1, OAZ2, HBP1, C1QA, HIKESHI, CCDC127, PDPK1, LEF1, ACBD6, EPDR1, GTF2H1, PLXNB1, SHLD1, DDX51, BTBD18, ACADL, HES7, NPHS2, ARAP1, KCNQ1, DTX2, RASSF4, ARNT, PCTP, PIP5KL1,
NRBP2, EIF2D, MOSMO, PLEKHF2, NOTCH1, FUT4, DAP, MIMS2, PLEKHM3, PLA2G2F, TMEM94, BARHL2, MIR137, ARRDC4, HRAS, PC, OOEP, AAGAB, COX18, OVOL2, MKI67, BCL2L2, CCT2, INIP, PRP4K,
HCST, H2AX, RPS6, MAT2A, C2orf42, ALG14, KREMEN2, CNTROB, TESMIN, LDHA, PTPN12, FNDC5, NOSIP, NCKAP5, TENT4A, NAGPA, GINS1, MIR3960, DOT1L, BLTP2, PARP12, CUEDC2, RCBTB2, KIRREL3, CRCT1,
PTGES2, MAP1LC3A, SH3GLB2, HAS2, DCC, POLR2C, SNORA41, PIERCE2, OLFML2A, CEP83, POLR1E, MPP3, INSR, AP5B1, BRD10, HIVEP3, GGACT, DHRS7B, AKAP19, MIMS1, EEF1AKMT1, FAM163B, RRP1B, DDX24, LILRA6,
CFAP100, ANKRD36, GNPTG, PCNX4, DANCR, MIR365A, HES5, NDUFA6, CLMN, SEMA4G, MAVS, EMX2OS, DNAJC21, LYVE1, PRR7, CRYZL1, DPH2, IQCF3, DSCR8, NHLRC3, ARHGAP44, MIR140, NDUFB5, RPL19, GRWD1,
DDX21, MRPL48, PTGES3L, SCUBE1, VPS50, MED27, NPC2, CALHM2, CHIT1, RAB6A, SEPTIN10, METTL18, KLHL1, MXRA8, BEX4, AP4M1, PAQR4, WHRN, MRM1, FBXL22, KHNYN, SMAD2, AJUBA, PKD2L2, FAM193A,
SLC32A1, USF3, NDUFB7, DUSP22, SIGLEC15, GRHL2, PGAP3, KLF1, KRTAP10-4, SPAG4, SCN8A, PCK2, ALOX15, MRPL24, SLFN12L, RNF214, HEBP1, ADPRS, IMP4, DHDH, CYP2R1, MTPN, CCDC92, NPAS1, PTPN7,
FAM184A, MIR34B, GPR143, PSME2, ABCA4, DEPTOR, SLC17A4, CHMP4B, MPRIP, PLET1, CPLX2, SEMA5A, CAB39, BACE2, CMSS1, DCAF5, KCP, SLC25A14, DCXR, DDX1, CNGA4, CUL7, RALB, ARHGAP11A, METRNL,
H2BC17, SNAP23, FERMT1, RNF139, PCDHB13, ACTMAP, MVP, DDX59, PRDM12, SLC2A8, SCLT1, GLRX3, ADRA2C, OR2V1, ACAA1, OR10H1, PTCH1, PIGZ, LMF1, SNRK, NAAA, FBXO47, HGS, CINP, CYRIA,
BCLAF3, MAN1B1, SGF29, FOXE3, SNPH, BOP1, OLFM3, PPP2R5B, IRAK1BP1, HOXC11, RBM4, ITGAV, SLC25A29, CCDC157, COX6B2, MEDAG, HOXA11-AS, RETREG3, PLAU, FHIT, INTS2, COG5, DEK, DLG2, LGR4,
DLX4, SEC61A2, POLE2, CC2D1B, SLC27A1, ATP6V0E1, IL3RA, PYCR2, CTSZ, RELCH, MRPL13, RPS4Y2, ACADVL, IDH1, PSMB7, ALDH3A1, EOMES, DYNC1LI1, KCNH8, ARC, AGA, GHITM, KIAA0825, PPP1R16B, DDX54,
CTNNA2, PCDHGB7, EDC3, SLC39A4, GXYLT2, CDCA8, PCDH19, PARD6A, GTPBP8, MFF, GOLGA1, RAD54L2, CEP19, PARN, PRR23A, RAD9A, MEGF6, SIRT6, CYP2W1, EED, PCDHB16, OR6P1, ICOSLG, EDF1, GPR35,
CEBPE, PPY, KAT2B, POU4F1, CHRNB4, PLA2G12A, COLGALT1, SNORD49B, LBH, CORO7, GSR, GPR12, UQCC6, PKIB, DNLZ, SMO, PLD6, INTS4, NFIL3, GABRE, RHOT1, GP1BB, LTAP1, CTSA, AKR1B10,
GPC1, OR56A4, DHX57, BCR, RRN3, R3HDM1, SELENOK, ARHGAP10, INTS9, PLEKHG6, HINFP, OBSCN, CYP2S1, FAM91A1, C6orf136, LACC1, AKNA, CCDC3, NUDT17, ADGRG5, CCDC167, PSMB5, GULP1, LRP5, PTGES3,
KCNK10, POC5, HGF, KRTCAP2, PPP2CB, BBS2, PRKACA, CREBRF, ATP4A, GPRC5B, PCDHA8, CATSPERT, BLOC1S2, BTNL2, KLHDC3, PPID, LPIN3, MRPS7, PTPRU, CIZ1, GOSR2, DZIP3, CHST12, POLR2F, KIAA0232,
AXIN1, PLAC8, FOXC1, PRKAG3, PARP14, ANKLE1, MCM5, PPIG, LYSMD4, DLG1, OXSR1, RTN3, EXOC3, PCMTD2, LXN, COL11A1, MYLK, CCND1, SNRPB2, KCNV2, FBXW5, BZW2, PITX2, ASTE1, LENG8,
DAP3, ADAMTS8, LZIC, SNORD2, KIAA0586, JUN, GAN, SNX17, MATR3, NQO2, ARMC7, SMARCA5, ANLN, PSMA5, ROBO3, CSNK2A1, MDGA1, ABCF2, PGM1, NMU, C8orf48, GEN1, NIPA2, APC, BRCA2,
PITPNC1, TOP6BL, RAB42, DNAH1, DLGAP3, EFL1, MARCKSL1, CLEC2L, CEP57, ENC1, DENND1B, ARHGAP1, RNPC3, MMP25, HRC, FZD3, POU3F4, FAAP24, MON1A, BTN1A1, BRCC3, PRDM15, CHURC1, PTPRM, METTL6,
FKBP1B, LNX1, ABCC5, NFKB1, PALB2, PANK4, CSNK2A2, EIF1AD, AKTIP, EXOC8, RNF20, GASK1B, ATP8B2, DEDD, BFAR, CA4, LAMTOR2, RSPH4A, SCAF4, PPP2R1B, MIS18BP1, PRKCG, SLC25A19, METAP1, CLDN25,
PRMT9, ITSN2, SERTAD1, GPR146, CDX2, CFAP263, FGF13, RAD23B, SOCS7, NME2, LOC389895, CST6, RARG, ACSF3, HAUS2, SCAND1, NOL11, FLNB, PHB2, SLC25A24, MBOAT1, C9orf43, CIB2, CPNE1, PIK3IP1,
CNOT10, RNFT2, CLUH, CCDC32, HECTD1, RALGDS, CFAP119, DSN1, MEGF8, SH3KBP1, GAD2, MIR2861, MRPL14, EFHD1, MTG1, RPS6KA3, RPL3, KHSRP, LGR6, DGAT2, SLAIN1, PTPRF, PABPC4L, BPTF, ATXN7,
SLC44A4, CRIPT, DHRS13, KCNA4, CAMTA1, CTNNA3, KCNK7, ARL10, NFAM1, PRSS50, MRPL9, SPEN, MZT1, RBM26, SFT2D1, ARHGAP22, SLC25A42, ATP2A2, ASB15, KMT2C, CNTN1, PIK3R1, CMA1, BICC1, KCTD9,
RIMS1, CXXC1, AMPH, DLEU7, GNB1, ADNP, OPHN1, ANGEL2, ALOX15B, COPG1, CTBS, CENPB, RPS21, PAFAH2, NRM, NHLH2, HGH1, MIR129-1, ITGAM, RPS7, RPL41, RLN1, SF3A3, H2BC21, EVA1B,
RAN, SNRPD2, NSMCE2, MIR9-3, ACE, P2RY1, GFER, IGSF9, SLC25A33, HOXC13, MB21D2, SORBS3, ITPK1, RWDD1, IFRD2, PHTF2, FAM216A, PIAS4, PILRB, ERI2, RPL12, BHLHA9, C19orf44, BST1, GFM2,
LY6D, PCDHGB5, LARGE1, SFXN3, ADAMTS19, CASC3, ENPP5, RUNX1T1, CHCHD7, SACK1C, ACP2, FTL, SOD2, IRGC, HERC4, PKMYT1, N4BP2L1, MAN1A2, SOWAHD, POLR2A, NODAL, CAMK2N1, HDAC8, EDA2R, MSC,
SLC25A10, SLC25A43, BEX1, MVK, CLIC5, DSP, MCTS1, SPATS2, SMARCA2, PRKX, HCRT, MMUT, NRN1L, DUSP9, NAP1L2, ATIC, ADRA1B, RNH1, PIP4K2A, NHSL3, TENT5C, CEACAM1, BCAR1, NSMAF, HIBADH,
BPNT1, SLC2A5, FKBP7, RALGAPA1, NR4A1, MPLKIP, PRR15, RORA, ADCK1, ASIC3, SLC31A1, AGAP1, RFX2, CATSPER2, SMIM15, TASL, CASTOR2, DNAJB3P, MYSM1, GSTO1, LAT, SBK3, DHODH, HNRNPH2, NIPSNAP3B,
SGTA, B3GNT8, GPR88, SCAP, GTF2E1, BEAN1, ALKAL2, RPS6KA5, AGL, DUSP23, PRR5, CLSTN2, HELT, SEPSECS, LHCGR, ERCC4, GSX1, ITGA3, PMM1, DDX20, FOXJ3, NOM1, OR51S1, MTF1, GDAP2,
R3HCC1, PLEKHO1, AK4, FAM110C, PAIP2B, GON7, ADAT3, CYP11A1, NRAP, DLEU2, PRPF40A, PIGF, SH3BP5, SAP25, RXFP3, ABCC4, BPNT2, NPM1, FADS3, HSPA4, HES1, SLC22A4, OR56A5, IRX3, CEP95,
LRRN1, DESI1, FOXJ1, MYLK2, GUCY2GP, NEIL3, KRIT1, LTO1, NPHP1, MLPH, EVC, SLC66A3, SLC19A1, PLK2, H4C4, ALKBH7, SLF1, SNHG10, MCUR1, ASPM, RCN1, GET3, PKD1, DNAJC17, PCDHB1,
SEC24A, TMEM273, RAD51AP2, CMC1, GPR50, MTHFD1, GRAMD2A, ACVR2A, CLEC4D, PTP4A1, FAAP20, KDELR1, BMPR2, CIBAR2, CDH22, NAPSA, PPM1H, ESRRG, IFNAR2, NTNG1, HDHD2, MAP4K2, CDHR1, PIGU, SMARCA4,
LRP4, ATOH1, CD6, CA7, KDM2B, HYAL3, INTU, EYA3, KLHL4, CHST15, ASAH1, APPL2, INSRR, PINX1, RGS14, CPSF3, COBL, GRM3, CACNA2D3, PSMC3, PMF1, SMN1, SNRNP70, B4GALNT2, HBEGF,
CEP43, GIN1, NPRL2, SLC16A9, REN, JAGN1, RPS2, PARS2, DSCC1, ESYT3, EPRS1, DMXL2, KRT8, FNDC4, BDKRB2, LRRC45, H2BC9, PABPC1, SAMD9L, RFC3, CACNB4, SMU1, PITPNB, GMIP, GFM1,
NHERF1, NDOR1, RCN3, RPRD1B, MRPL52, GRIA2, ELAPOR1, MED17, HK2, AK8, ASS1, PCDHA10, MTARC2, KMT2E, MIR143, PLCG1, NAA80, ABHD17B, RUNX2, ASL, GLB1, EIF4A3, FEN1, SDC1, ARHGEF10,
BTBD2, FAM131C, PLA2G2A, PTPN13, MYCBP2, ARL11, DCAKD, GPR149, PLCL2, RICTOR, CNPY4, SBK1, SNRNP35, SNAPC1, NACC1, SP4, NANS, SMAP2, RRAGA, DTWD1, PCED1B, MAPK11, NT5DC1, CERS1, NR2C1,
FGF22, PGCKA1, FBXO22, SLTM, COL5A1, CH25H, ACTR8, LBP, PRELID2, LHFPL5, GNG4, KLHL11, PRKAB2, MIR338, RAB21, RNF38, PEG10, CATSPERG, GABRD, FGD3, HFE, DDX27, KIF4A, IRF3, LRRN2,
SECISBP2, PDCD5, PARVA, PHF1, IFNGR1, CDC123, RPN1, ERCC3, KRTAP4-3, PARPBP, ASCL5, CPSF4, CCDC85C, PILRA, ENTPD6, HEATR5B, NUDT4, MTMR12, PHKB, SH3RF2, CCT8, RABIF, ATL1, MINDY2, DIRAS1,
ACAP1, GZMM, DNALI1, SNORA78, GATD1, NEK4, DNAJC7, SNX9, CIB1, PDK4, PMVK, CEP57L1, CCDC47, CDAN1, BNC2, HAUS8, CD226, NEURL1B, SNORD88A, CLEC1A, GPR174, ITPR1, AK5, AIRN, SLC4A1AP,
IRAK3, PPP4R2, PRRX2, RPIA, LIN54, PRSS57, SOWAHA, SLFN5, C6orf15, PIN1, CLN3, DNAJB8, ADAMTS3, C2CD4B, PAK2, MANEAL, KIRREL1, PHAX, CHMP1A, DCAF11, RSPO4, CA6, GUK1, KIF1A, DAGLB,
SLC2A12, LMO4, CTIF, ETV3, PAX3, AMMECR1L, CNPY3, DMRT2, COG4, DRP2, EFHC1, ARK2N, HAVCR2, RDH10, LDB2, MAP3K5, LIMS2, CNN3, KANSL3, NTAN1, SACM1L, MVB12A, CYP39A1, CMTM4, MGAT2,
RIF1, PHYKPL, OR10Q1, DPY19L3, FAM156A, MSX1, OSBPL9, RHNO1, OSCP1, C1orf216, MIPEP, KIAA0319L, PSMC6, EIF6, EBI3, ANKS3, SNHG1, SPHK1, ATP5MJ, FAM53B, CCNJL, RAP1GAP2, OS9, LETM1, TEX44,
SNORA26, RBM20, CX3CR1, CISD2, SNORA2B, CARF, RNF215, MMP20, PLEKHD1, RPF1, KDR, SLC37A4, CAMK2N2, SP5, ELF2, ELOVL1, LYPLA2, POLA2, CCNDBP1, RAC2, SMG1, HMGB2, SERF2, SCUBE3, IFI30,
SNX29, FAT1, SHC2, MED23, PDAP1, PLXNA1, LOC100130301, COX4I2, IL17RD, OTOP1, NUDT1, ENTPD1, SLC75A1, EIF4EBP1, SNRNP48, NPY4R, PRRG2, PPP1R26, HCN2, EIF2B3, RIOX1, MCHR1, NUCB2, PLPP7, MBLAC1,
DCUN1D2, CREBZF, FER1L4, POLRMT, RABL2A, MINAR1, H3C8, BPI, EDAR, DYNC1LI2, COX16, ARG1, RAB3A, ARHGAP24, H3C4, EIF4A2, CSDC2, NKX2-1, FRMD3, SMTNL1, FOXA3, ANKRD42, GTF3A, RPPH1, MTTP,
POLR1D, NT5E, DOK5, MIR665, ABI1, LGR5, SNAPC5, H3C11, INTS8, AGBL4, NDFIP1, SNX24, ANKRD45, FANCG, ISL2, EML2, RIOX2, MBOAT7, C19orf47, RXRA, MGAT5B, SPATC1, GSTM5, SEMA4A, MIR877,
PPP4R3A, SIGMAR1, SLC35B3, CAPG, LILRB3, HMGA1, GTPBP1, JKAMP, CNR1, PPIP5K2, FXR2, SERPINB9, FEV, HASPIN, BANK1, CYB5A, OAF, RASGRP4, PPRC1, CENPQ, ICA1, C1RL, SDAD1, ENHO, ADSS2,
REXO1, OCLN, CALCRL, DNM3, MAP3K10, POU2AF3, ASAP3, PLA2G5, HNRNPM, PPP1CA, DCBLD1, GDI1, SMIM13, SBDS, BAP1, MRPS12, RGS2, RHBDD3, NRK, ALDH2, MRPS35, BTD, NNAT, MIR193B, PPARGC1B,
RPA3, PRPS2, DDAH1, KCNN4, PRND, SKA2, PRORP, NR1H2, SPAST, HNRNPA2B1, NUBPL, FAF2, NCAPD2, PMPCA, ARPP21, CNOT6, GSTCD, FCGR2A, ADAMTSL2, CD164, CCDC9, HNRNPH1, GMEB2, PPA2, NUP214,
ILF2, MED29, MEIG1, PTCHD1, SLC49A3, LMX1B, EGFL7, LCORL, GNPDA2, GRINA, SAMSN1, NOD1, MAP9, RNPS1, DPAGT1, MCU, MRPS21, CLEC7A, CAP2, FAM120A, MST1R, GKAP1, SMYD2, RNF7, PNMA2,
AARD, GLRX5, LOC646862, FSIP1, KRTAP12-2, NUP153, FIS1, SCO1, FBXO43, PTGR2, H2AC20, ERBB4, HTR1A, LOC101928991, GAB1, MICAL2, SNX8, PYGO1, EIF1AX, METTL24, EIF3M, PHF24, CGN, GRM8, CACNA1H,
C2CD4A, GPX7, BCL9, CPAP, CHKB, STEEP1, SHANK3, AHCTF1, PDXK, HYCC2, MRPL37, CD248, NPW, INPP5F, PCDH11X, LRRTM1, EDN1, ATXN3, EPHB6, MIR34C, RFWD3, FAM13A, HFM1, KRABD3, KARS1,
LRRC8B, IL18R1, NOL4L, PQBP1, PRSS45P, KMT2B, CTSE, LSG1, JAKMIP3, LY6G5B, RBM5, SPCS3, RBBP7, HS3ST3A1, AP3S1, ABHD3, SLCO2B1, FLNC, KLHL24, PROKR2, RMDN1, R3HDM4, ADISSP, ALG2, SETD2,
CCR10, OGFR, FAM222B, SLC10A3, GEM, FRAT2, KCTD16, MYL12B, CDC42EP5, ACLY, DCLK3, IRAG2, LEO1, SF3A2, RTCB, AURKB, ELOVL3, NUP37, ACP3, PICK1, NKX1-2, PLAG1, PWP2, OLA1, ANXA1,
COL4A5, CERT1, SERPINB1, PRR11, PPP2R5E, EBNA1BP2, ENAH, ORC5, RABEPK, ATOH8, AVP, RASAL2, RAB15, LDHAL6B, CCL3, RCN2, AFMID, EDEM1, MRAP2, ACSL4, IMMT, DDX3X, DNAJC19, PROSER1, ASB16,
ABCE1, EFNA5, ERC2, ILK, NOS2, SNORA52, RNASE4, ABCF3, CCDC97, SCFD2, POLD2, CMAS, RPS14, PFDN5, SGPP2, CLPX, PRPF6, REXO4, IDS, PCDHGA11, ABCG1, RITA1, NUDCD1, LSM7, PLA2G15,
ETV5, LFNG, MED18, RHOU, SHMT2, HSPA13, CNIH4, KIF1C, NT5DC2, ANAPC10, CALCOCO1, E2F3, ESX1, SLC13A5, FCMR, HNF1B, EPHB2, JAK1, RAB33B, MAGI1, PIDD1, OARD1, MYG1, KIF5A, ARL2BP,
VIRMA, PTGFR, ESRRA, IVNS1ABP, ECM1, SLC2A9, QRFPR, FERMT2, RIPK3, RPL18A, ERO1B, AP3B1, F3, BUB3, CASD1, AMER3, PLEKHG4, C21orf91, HAPLN4, QTMAN, IRX2, NDUFAF1, AP3B2, GULOP, GRTP1,
NAE1, DIDO1, SHROOM2, PPM1L, CCDC87, HILPDA, CCDC83, CCDC125, ASPSCR1, IL10RA, PELI2, SAT2, DUSP26, AKT1, NFU1, FGF10, H2BC7, SLC35F6, CYP4V2, GSTO2, KCNT2, PCDHGA4, CYP24A1, AXL, NCAPD3,
GBE1, RCAN3, GPRIN1, ARL4A, SNORD32A, MARCKS, LAX1, AP5M1, ANKRD60, PTGER1, FKBP1A, DPP7, SOD1, HOXA1, ERGIC3, AGPAT3, C17orf75, BTF3L4, SIM1, POLR3A, PDPR, CLPTM1, MIR1251, SLC24A4, GSKIP,
CATSPER3, KCTD3, SEC23B, MRPS28, IZUMO1, PPP1R36, GPR27, AP1G2, ETV4, RPL13, MAU2, SETD5, SMAD3, TSLIG2, SNCAIP, PSEN2, SKA1, BMP8A, NR2E1, SFRP4, CSTF3, MACC1, RSPO1, APOC4, MICOS10,
ARMC3, KEAP1, PTGS2, IL11, INPP1, ARL6, GPR65, CXCL1, FNBP1L, COXFA4L2, FOXP4, AKAIN1, L3HYPDH, MRFAP1, BTBD10, ITFG2, SLF2, CFL2, ADAR, CRELD2, EXOSC7, CEP55, CDC73, HOXA5, OSER1,
GPR68, C12orf42, CTXN2, SNORD34, EZH2, SCN4B, MC3R, SECTM1, SMG8, CPT2, MACF1, RIPPLY3, SLC35D1, GLTP, CROCC, SLC50A1, NEIL1, DHX40, ATRAID, IFRD1, IQCF1, HERC6, CASP12, MRPS24, E2F4,
NADSYN1, KIAA1143, SNAI1, CD200R1, BBX, PDE4DIP, RBPMS, DCTN4, ELF4, COPA, EPS15, ERRFI1, NEURL1, MIR127, INSYN1, CCNE1, COL8A2, MRPL41, KRTCAP3, SGIP1, ITGB3BP, DAPK2, SLC9A8, DNAAF6, MEG3,
LOC100130705, CEP63, ALOX12P2, CWH43, LYG2, KIAA1191, GAA, ALKBH8, CFAP20DC, H2BC3, PLPPR1, LIN7B, SASH3, ABHD14A, LRRC3B, CYSLTR2, MTNR1A, BCDIN3D, SIRT2, GPR20, PDCL, DDX10, ARHGEF3, SMAD9, CD33,
CBR4, RPUSD4, RASD2, FRK, BMP2, PDE9A, NAA11, SLC35E1, REPS2, NLRP10, BUD31, CCAR1, SENP7, MFN1, PDSS1, PCDHA2, ABCC3, NANOG, AGAP3, LAD1, KAT14, CALU, PSMG1, METTL25B, PDS5A,
MOCS2, NUF2, DLK1, PROB1, PPARG, FLNA, MFSD12, MRPL2, AFG2B, RPLP2, EEF1A1, AP3M2, GNL2, NME1, HIP1, SNORD47, ATP5MF, MED21, FBXO30, PHRF1, SLC30A3, H2AC7, ENTPD7, PPP1R10, RHEBL1,
MET, HOXB4, SLC4A7, ANAPC2, PTPN9, MTPAP, ADAMTS1, COMTD1, IL2, MACIR, SNORA3A, MRPL32, CNPY2, SLC39A14, SNX32, ABCB8, THAP12, H2BC26, RHOD, B3GALNT1, DORIP1, NDUFAF5, PDGFD, RNF17, P2RY13,
LAIR1, ACTN2, NAA50, ATXN1, DHX36, RGMB, PPIL4, INAFM1, LRPPRC, CDC42EP2, F5, CBX5, PHOSPHO1, ARVCF, BACE1, MRPL30, AAMDC, EPB41L3, CHRNB2, PCDHGA12, CPSF6, CDK5, FNBP4, RPLP0, PRRC2C,
PCDHA9, AHNAK, GSPT2, FOSL1, SEPHS2, ALG13, ESD, SDHA, INPP4A, C8orf82, ARL5C, FAM217B, JMJD8, CA11, CLK1, PCBP2, EREG, PCLO, CEP120, GLIS1, RAVER2, PRMT5, SNORA16A, ADAM22, TSPOAP1,
SPARC, LHFPL3, ABHD16B, RPS3, NXF2, KNSTRN, EML4, CIART, CHMP2B, B3GALT4, RNF31, PCDH10, GRAMD2B, AEBP1, GSTP1, KATNA1, ARHGEF11, AGPAT5, AQP11, REL, KIF2C, LIPT1, RFC4, PFN2, IFT172,
RMC1, MRPL3, GEMIN2, DYNLT1, ARL3, MANEA, SKP1, DNMBP, COL1A2, CDK12, SLC18A1, GPR26, P3H3, CHRM2, JDP2, RRM2B, OCIAD1, SLC39A10, NRBF2, RNF24, IFIH1, GCNT4, SH3PXD2A, GSDME, PGLYRP2,
CDC5L, EIF3J, RC3H2, PCSK7, NSL1, ALG11, SLC6A8, IL6ST, ATF7, C11orf87, BEX3, ATP2C1, RNFT1, DCUN1D5, RHBDD1, ERMAP, ALK, SFRP1, ANGPTL6, ADAMTS14, ASIC4, CACNA1S, DDRGK1, RSL24D1, PTCD3,
SCARF1, C1orf115, PLRG1, POLG, PLD4, MED7, DRAP1, ELOVL4, GALC, FOXB1, FAM120B, SLC25A25, OPA1, DPP8, GPC2, SLC1A7, COL26A1, DDX28, MIR144, NRXN1, MAGED2, GCGR, C2CD2L, MRS2, ATF7IP2,
CHEK2, RBM12, PADI3, ATP5MG, NUDT8, HHEX, MAPRE1, OSBPL2, PDE7A, SPESP1, LYRM2, MIR199B, F2RL3, B3GAT3, EID2, B3GNT1, CLCN7, SHISA6, FGF19, CRIM1, HADHA, CNBD2, SDF2, MICU2, ACADS,
SEC22A, OR6S1, PDCD10, ADCK5, DUSP11, GRPEL2, ESR2, ALG12, CHKA, GPR107, CHEK1, KRTAP3-1, MFGE8, MED14, NMI, ARHGAP31, APPL1, PPP1R37, ESR1, SLC33A1, SPMIP4, ASCC1, LRWD1, HIGD2A, MARVELD2,
DDX43, NAV2, ANAPC15, DISC1, AKIP1, PNPLA7, POLA1, LTN1, IGLL1, MTHFD2, NBR1, NT5DC3, ACYP2, IMPA2, CPM, GUCY1A1, DENND1C, GSTM2, HDGFL1, C1QTNF2, FAM114A2, BRMS1, GART, DUSP18, ACTG1,
CENPO, CAPZA1, HAGHL, RBBP8, PHF7, MYPOP, MTA2, MACROH2A1, ARAF, PHB1, CDH7, RNF115, ALS2CL, IFT81, CHERP, BDNF, ALDH1A3, NXPE3, NRXN2, GTF2F2, HHIP, MIR411, RNASE6, AOX1, FBXO10,
NFATC4, HMGN1, NDNF, HS3ST1, POLR2I, FREY1, ASF1B, CUTC, SH3PXD2B, APH1B, SNCB, DPY19L1, PDE3A, DDHD1, INHBB, MRPL10, SLC18A2, DEDD2, NUP133, EIF3H, LRRC3C, GRHL3, CEP290, MIR542, PODN,
FBN2, SPAG16, MXD3, IGSF9B, NAB2, KATNAL1, LACTB2, CFAP206, PHACTR4, AQP8, CBS, P3H1, ATP13A3, C9orf78, AHSA1, RASGRF1, NHLRC2, SPATS2L, JPX, RMDN2, SLBP, C3orf18, NECAB3, CLOCK, LMAN1L,
BOD1, RFT1, ETS2, COX6B1, KLHL27, ME3, HSD17B7, HAPLN1, SLC60A1, OR13A1, CPPED1, NYNRIN, SMCHD1, ARMCX4, HPS1, AKR1A1, OR1A1, HOXA3, MTFP1, GPX8, OSBPL3, CUTA, NOTCH4, MED10, EIF2S3,
OTUD4, DHPS, SLC35A1, SLC4A11, RASGRP2, SGPL1, OTUD1, MMS19, RECQL4, MEAF6, ATP10D, FAM241A, OGFRL1, NATD1, SLC9A6, PRAG1, MSH2, NLRC3, ATOSA, BICDL1, EZR, RAB5IF, MRPL21, SNX22, LRFN2,
PGR, GATC, GNAL, RTL8B, ARSA, ADAMTS6, CLCF1, ACER2, SH2D5, NXPH1, SLC25A51, EMD, RPL7L1, CFAP161, SELENBP1, MAP2K7, DENND5B, PLPP5, IL6R, SLC18B1, MYH14, RAB5A, PDZD7, ARL4D, C11orf42,
AURKA, CDH4, PRRC2A, NPPC, LURAP1L, REST, CIMIP5, SMC3, CRYBB3, MPST, DOP1A, MMP23B, CCT3, EID1, SAT1, LRRC58, OR10P1, FEM1A, KXD1, RRM1, RELB, CLDN1, ACO2, HK3, ARHGEF28,
FBXO16, C11orf97, NHEJ1, MRPL12, SERINC4, AMZ1, DRAM2, RPL7A, FAM174A, ARL8A, ALPI, QNG1, FTH1, ETFA, C1QTNF6, DNPH1, PCYT1A, SNORD1A, RBM48, PPEF2, LRRC14, CRTAP, HYOU1, SLA, FHIP2A,
ANGEL1, P2RX5, RNF146, SMTN, FAM168A, POLR2K, RIOK2, RBM28, SLC25A15, HLA-DOA, CTTNBP2NL, PHF21B, EME1, PPP3R2, LRATD1, PPIL1, EEIG2, CDKN2B, SLC25A48, IGDCC3, GABRB3, CUL2, HTR7, MCCC2, MTAP,
KAT6B, MIR26B, ADAP1, PVALB, OSMR, ACSL1, GMDS, SMARCB1, HCAR2, EEF1D, MTHFD1L, HAGH, CROT, POM121L2, CRNKL1, CTNS, NT5C3B, SOX9, AKAP6, PCDHA1, SIVA1, POU3F1, MYORG, SP7, RAD54B,
RAB3IL1, ADRA2A, FIZ1, NID1, ATRIP, ASXL2, DHX8, SLC30A2, SMARCD2, ESRP2, EGR3, ELMO1, PNRC1, PCDHGA1, POLR3GL, ENTREP3, NMNAT1, PAQR3, DENND5A, ALDH1A1, MZT2A, PKP3, GFRA4, LIPT2, DGKQ,
MAP2K5, RAB11B, CXCL2, EMB, ART4, MRE11, NEK1, CSDE1, MIR130B, ATP6V1D, PRKCSH, ADAM15, NCOA7, MT3, IQGAP1, SLC39A6, HDC, VPS26C, CCM2, DDB2, ABCD2, RSPH1, SLC7A8, ARRDC1, GAPDHS,
DENND4B, MAP10, SOX18, MREG, GTF3C6, ADGB, NCEH1, SPATA32, BORCS7, JMY, RTRAF, PIERCE1, DNAJC6, NLRC4, PROX2, SFRP2, ABCA5, SNAPIN, BTBD17, FGF18, LRRC1, CCNJ, PRKACB, CACNB2, FBXO9,
MPPE1, PPDPF, SMIM10L2A, AFDN, PM20D2, SH3BP5L, PLBD2, MST1, SPEF1, MED31, CELF1, EFCAB11, YJU2B, BAG4, LGALS4, NEK9, GNG11, KRTAP10-10, NEUROG1, PPP2R2A, SETD4, LMBR1, FCHO2, RASAL3, RNF224,
CXADR, EXT1, FETUB, AP2A1, RAB4A, DDX18, ELAC2, NOP58, RPS26, PLXNB2, CLN6, HAUS6, RPL21, NRTN, IK, FANCF, CHTF18, CANX, POFUT3, ILRUN, NSA2, MARK4, C12orf43, S100A2, NAF1,
LRSAM1, RHOV, ARHGAP35, BUB1, NPEPL1, ATP11C, PXDN, FIMP1, CORO2B, LMNB1, LCK, VMA22, PHLPP1, SNRNP40, FRAS1, PIH1D2, SHFL, CFAP68, PDE4A, SDC4, NKX6-1, MRPS22, PRTN3, CXCL3, ETV1,
ID3, QARS, PNMA8B, ART5, SEMA7A, H1-8, ITGA8, DPH1, SIN3B, DCP1B, RNF167, MOGAT1, QSER1, ADCK2, PLA2G7, PLEKHG1, SELENOO, CCN2, ARIH1, CTPS2, LZTS2, ACAD10, PCGF6, PPP1R7, HNRNPA3,
PYCR1, TEKTIP1, PTPRB, SCAF11, PASK, SLC12A9, KLC1, OR10H5, SLC26A6, HPS6, RFTN2, APPBP2, DLG3, PAM16, DMAP1, KBTBD2, KIAA1328, COL4A4, GABARAPL2, SOCS5, LYSMD2, FAM133B, ALYREF, KLC2, CSRP1

Gene set: H3K4me3_megakaryocyte_mm9_1
